Organism: Homo sapiens
Source: miEAA, miRPathDB GO Biological process mature

microRNAs (5):
- hsa-miR-155-5p
- hsa-miR-181b-5p
- hsa-miR-34a-5p
- hsa-miR-365a-3p
- hsa-miR-374c-3p

microRNA set: DNA catabolic process endonucleolytic
